microRNA set: UGGUACA
Species: Mus musculus
Database: miEAA, miRBase Seed family mature

microRNAs (1):
- mmu-miR-150-3p
